# JAKMIP2-AS1

Organism: Homo sapiens
Source: Enrichr library lncHUB lncRNA Co-Expression
Set type: genes whose expression correlates most with the named gene across public RNA-seq samples
Resource: https://amp.pharm.mssm.edu/lnchub/

Genes (100):
ADAM22, ADGRB3, ADGRL3, AMER2, APBA2, APC, APC2, ASTN1, BAALC, CACNG7, CADM2, CDH10, CDH20, CLASP2, CLIP3, CRMP1, CTNND2, DCLK2, DENND5A, DNAJC18, DNER, DPP6, DSCAM, DTNA, ELAVL3,
FAM168A, FAM171B, FAM219A, FEZ1, FMN2, GALNT13, GDI1, GFAP, GNAO1, GPM6A, GPM6B, GPR173, GPR75, GRIA3, GRIA4, GRID2, GRIK4, JAKMIP2, KCNJ10, KIF1B, LHFPL4, LRRC4C, LRRTM3, LSAMP, MAP2,
MTCL3, MTSS2, NAP1L3, NCAM1, NIM1K, NLGN2, NLGN3, NOVA2, NRCAM, NRXN1, NRXN2, PCDHGA1, PCDHGA10, PCDHGA11, PCDHGA12, PCDHGA2, PCDHGA3, PCDHGA4, PCDHGA5, PCDHGA6, PCDHGA7, PCDHGA8, PCDHGA9, PCDHGB1, PCDHGB2,
PCDHGB3, PCDHGB4, PCDHGB5, PCDHGB6, PCDHGB7, PCDHGC3, PCDHGC4, PCDHGC5, PCYT1B, PEA15, PHYHIPL, PPP2R2B, QKI, RFTN2, RFX4, RND2, RUFY3, SALL2, SCD5, SEPTIN3, SOX2, SYT11, TMOD2, TRIM9, TSPAN7
